# Breast_Waddell08_200genes_BRCA1missense

Organism: Homo sapiens
Source: GeneSigDB
Tissue: Breast
Study organism: Human
Platform: Illumina HumanWG 6 V1
Source paper: PMID 18497862, TableS21

Table S2. The top 200 significant genes from the comparison of BRCA1 Missense vs BRCAX without an LCS

Genes (137):
LYPD2, AHSP, MIR9-1HG, GPRIN3, LAMTOR3, GORASP2, SERINC1, IVNS1ABP, PANK2, ERCC8, TPM1, VAMP8, CIB1, SHFL, PIK3CD, SMYD2, DROSHA, ZNF551, RRP8, FEM1B, NKRF, PRLHR, XRCC4, RHOT1, FAM50A,
SIL1, PRKRA, CDC37L1, NPR1, MBTD1, FMO1, NDUFV1, MRPL37, UBE2F, RAP1A, OPA1, RHOXF2, ASCC3, BLOC1S2, SRSF10, FAM209A, HLA-DMA, YIPF2, AL096870.1, SPINT1, NONO, TBK1, HDDC3, PHKB, RASEF,
ASPHD2, BCL2L2, RPA1, DNAJC22, FGG, DYNC1I2, BSPRY, CMTM7, XRN2, FAM131C, TNFAIP2, ZNF195, PIP4P1, MTRFR, UCN2, PSMB7, SCAMP3, NDUFS7, MRPS12, RPUSD3, COL7A1, ARHGAP15, RGS20, ID4, GET1,
SORT1, CDK5, AKR1A1, MPHOSPH9, ALKBH5, TSSC4, SACS-AS1, SSU72, DNAJC17, BFAR, ALKBH6, SLC39A3, POLG2, SCYL1, RAP2B, GRPEL1, VPS72, FAM174C, TCTN3, CENPC, CINP, MYDGF, CARD16, NCBP2, GALK1,
ECD, CATSPERB, TMEM156, TSPAN4, WDR46, ZNF271P, CLEC11A, TOMM20, HVCN1, MAP3K5, SEZ6L, HLA-DRB1, LRWD1, COG7, ADGRG4, ZXDA, CEP104, CCR10, ATP6V0B, LDHA, KIDINS220, ABRAXAS1, RASA4, APLP1, UCN3,
SNX20, ST3GAL2, RAD21, TMEM11, IL12RB1, STAG2, GATA5, SEPTIN2, ZNF274, TAF6L, SYNE3, SLC33A2
